Organism: Homo sapiens
Source: miEAA, GO Annotations indirect mature

microRNAs (63):
hsa-miR-4482-3p, hsa-miR-627-3p, hsa-miR-526b-3p, hsa-miR-4646-5p, hsa-miR-22-3p, hsa-miR-519d-3p, hsa-miR-1295b-3p, hsa-miR-610, hsa-miR-6733-5p, hsa-miR-372-3p, hsa-miR-877-3p, hsa-miR-6844, hsa-miR-4731-5p, hsa-miR-26b-5p, hsa-miR-6739-5p, hsa-miR-106a-5p, hsa-miR-6747-3p, hsa-miR-204-3p, hsa-miR-520b-3p, hsa-miR-96-3p, hsa-miR-326, hsa-miR-130b-5p, hsa-miR-373-3p, hsa-miR-520d-3p, hsa-miR-3674,
hsa-miR-520c-3p, hsa-miR-186-3p, hsa-miR-6778-3p, hsa-miR-21-5p, hsa-miR-302c-3p, hsa-miR-302b-3p, hsa-miR-302a-3p, hsa-miR-150-5p, hsa-miR-3153, hsa-miR-6832-5p, hsa-miR-98-5p, hsa-miR-4732-5p, hsa-miR-520g-3p, hsa-miR-7159-3p, hsa-miR-302d-3p, hsa-miR-93-5p, hsa-miR-556-5p, hsa-miR-6752-3p, hsa-miR-520a-3p, hsa-miR-5589-5p, hsa-miR-302e, hsa-miR-512-3p, hsa-miR-4668-5p, hsa-miR-106b-5p, hsa-miR-1260b,
hsa-miR-619-5p, hsa-miR-320e, hsa-miR-520h, hsa-miR-520e-3p, hsa-miR-498-5p, hsa-miR-6506-5p, hsa-miR-17-5p, hsa-miR-3148, hsa-miR-5089-5p, hsa-miR-20a-5p, hsa-miR-4761-5p, hsa-miR-20b-5p, hsa-miR-191-5p

microRNA set: pyruvate dehydrogenase (acetyl-transferring) activity (GO:0004739)
